Disease: Charcot-Marie-Tooth disease type 2B2
Species: Caenorhabditis elegans
Database: Alliance of Genome Resources disease annotations
Description: A Charcot-Marie-Tooth disease type 2 that has material basis in homozygous mutation in the MED25 gene.
Identifier: DOID:0110179
Synonyms: ARCMT2B; AR-CMT2B2; Autosomal recessive axonal CMT4C3; Charcot-Marie-Tooth disease, axonal, autosomal recessive, B2; CHARCOT-MARIE-TOOTH DISEASE, AXONAL, AUTOSOMAL RECESSIVE, TYPE 2B2; Charcot-Marie-Tooth Disease, Axonal, Autosomal Recessive, Type B2
Parent terms: is a Charcot-Marie-Tooth disease type 2; is a autosomal recessive disease
Evidence codes: IEA electronic annotation

Associated genes (1):
- F21D5.5 (uncharacterized protein): implicated via orthology, IEA based on PNKP (Hsa)
